Organism: Macaca mulatta
Source: Gene Ontology annotations
Aspect: cellular component
Evidence codes: IBA biological aspect of ancestor; IEA electronic annotation

Genes annotated directly (1):
- ING4 (inhibitor of growth family member 4): part of, IBA; IEA

Genes annotated directly: part of, IEA (21):
BRD1, BRPF1, BRPF3, EPC1, EPC2, HCFC1, ING5, KANSL1, KANSL1L, KANSL2, KANSL3, KAT2A, KAT2B, KAT5, KAT7, KAT8, MCRS1, MEAF6, OGT, PHF20, WDR5

Genes annotated directly: part of, IEA; IBA (5):
CREBBP, EP300, JADE1, JADE2, JADE3

Further genes annotated to more specific terms (64):
ACTL8, KAT14, DMAP1, BRD8, SUPT3H, ZZZ3, LOC705671, ACTL6A, POLE3, KAT6A, SUPT20H, FNBP1L, ING3, TADA3, RUVBL1, MORF4L2, ACTB, ENY2, SUPT7L, TAF4, TADA1, G7N316, TADA2B, ACTL6B, EP400,
SGF29, TAF7, LOC100429227, TAF10, USP22, TAF9B, TAF9, MSL1, LOC700393, YEATS4, ACTG1, MSL2, MBIP, ATXN7L3, MRGBP, TAF6L, ACTBL2, ATF2, A0A1D5QCD4, YEATS2, PHF20L1, VPS72, MSL3, AK6, KAT6B,
MBTD1, TRRAP, TAF5L, TAF6, ACTE1, POLE4, DR1, MAP3K7, TAF12, TAF5, TAF2, TADA2A, RUVBL2, MORF4L1

GO term: histone acetyltransferase complex
A protein complex that possesses histone acetyltransferase activity.
Identifier: GO:0000123
Synonyms: histone acetylase complex
Parent terms: is a protein acetyltransferase complex; part of chromatin
Child terms with annotated genes: SAGA-type complex (39); H3 histone acetyltransferase complex (8); H4 histone acetyltransferase complex (42)
